Organism: Candida dubliniensis CD36
Source: Gene Ontology annotations
Aspect: biological process
Evidence codes: IEA electronic annotation

Genes annotated directly (2):
- PDE2 (3',5'-cyclic-nucleotide phosphodiesterase): acts upstream of or within, IEA
- PDE1 (3',5'-cyclic-nucleotide phosphodiesterase PDE1): acts upstream of or within, IEA

GO term: negative regulation of Ras protein signal transduction
Any process that stops, prevents, or reduces the frequency, rate or extent of Ras protein signal transduction.
Identifier: GO:0046580
Synonyms: down regulation of Ras protein signal transduction; down-regulation of Ras protein signal transduction; downregulation of Ras protein signal transduction
Parent terms: is a regulation of Ras protein signal transduction; is a negative regulation of small GTPase mediated signal transduction
Regulates: negatively regulates Ras protein signal transduction
